positive regulation of ammonia assimilation cycle
Homo sapiens, Gene Ontology annotations

Any process that activates or increases the frequency, rate or extent of ammonia assimilation cycle.

Identifier: GO:2001250
Synonyms: positive regulation of glutamate metabolic process via glutamine and ammonia; positive regulation of glutamate metabolism via glutamine and ammonia
Parent terms: is a positive regulation of amino acid metabolic process; is a positive regulation of nitrogen utilization; is a positive regulation of small molecule metabolic process; is a regulation of ammonia assimilation cycle
Regulates: positively regulates ammonia assimilation cycle
Aspect: biological process
Evidence codes: IEA electronic annotation

Genes annotated directly (1):
- NR1H4 (nuclear receptor subfamily 1 group H member 4): involved in, IEA
